Organism: Rattus norvegicus
Source: Gene Ontology annotations
Aspect: biological process
Evidence codes: IBA biological aspect of ancestor; IDA direct assay; IEA electronic annotation; IMP mutant phenotype; ISO sequence orthology; ISS sequence or structural similarity

Genes annotated directly (12):
- Ptcd2 (pentatricopeptide repeat domain 2): acts upstream of or within, ISO | involved in, IEA
- Iws1 (interacts with SUPT6H, CTD assembly factor 1): involved in, ISS; ISO
- Rbm8a (RNA binding motif protein 8A): involved in, IEA; ISO
- Srpk1 (SRSF protein kinase 1): involved in, IBA; IEA; ISO
- Nova2 (NOVA alternative splicing regulator 2): involved in, IEA
- Srpk3 (SRSF protein kinase 3): involved in, IBA
- Ncbp1 (nuclear cap binding protein subunit 1): involved in, IBA
- Safb (scaffold attachment factor B): involved in, IDA PMID:9671816
- Adam3 (ADAM metallopeptidase domain 3A): acts upstream of or within, ISO
- Alkbh5 (alkB homolog 5, RNA demethylase): acts upstream of or within, ISS; ISO
- Nova1 (NOVA alternative splicing regulator 1): involved in, IMP PMID:12124753; IEA
- Dhx9 (DExH-box helicase 9): involved in, IBA; IEA; ISO

Genes annotated directly: involved in, ISO (8):
- Acin1 (apoptotic chromatin condensation inducer 1)
- Cdk11b (cyclin-dependent kinase 11B)
- Cdk11bl1 (cyclin-dependent kinase 11B like 1)
- Hdac7 (histone deacetylase 7)
- Kat8 (lysine acetyltransferase 8)
- Magoh (mago homolog, exon junction complex subunit)
- Rnps1 (RNA binding protein with serine rich domain 1)
- Sap18 (Sin3A associated protein 18)

Further genes annotated to more specific terms (123):
Tra2a, Srsf4, Eif4a3, Khdrbs2, Jmjd6, Rbfox3, Rbfox1, Ddx43, Ccnl2, Puf60, Srsf3, Celf2, Nsrp1, Srsf12, Arb2a, Ptbp1, Ncbp2, Hnrnpl, Srsf6, Hnrnpk, Hnrnpu, Dyrk1a, Hmx2, H1f2, Fblim1,
Rbm14, Srsf9, Srsf19, C1qbp, U2af2, Prpf19, H4f3, Hnrnpa2b1, Ddx5, Khdrbs3, Mbnl1, Banp, Rbm4b, Mbnl2, Celf5, Cstf3, Tra2b, Rbm39, Arglu1, Thrap3, Srsf10, Zbtb7a, Srrm4, Akr1c1, Srsf1,
Slc39a5, Rps6kb1, Tia1, Upf1, Qki, Mettl16, Thumpd2, Sfswap, Rbm24, Rbm42, Cdk9, Dhx36, Hnrnpa1, Rbm15, Snw1, Ahcyl1, Rbm5, Myod1, Ddx17, Rbm47, Celf1, Cpeb1, Celf4, Ccnb1, Rbpms2,
Wtap, Rbm20, Rbmxl1, Ythdc1, Lmntd2, Adarb1, Rbm7, Clp1, Cstf2, Celf6, Rbpms, Rbm10, Pcf11, Rbm4, Rbm25, Rbmx, Celf3, Prdx6, Nup98, LOC100359916, Eif1, Srsf5, Srsf7, Zfp64, Son,
Exosc10, Rbm11, Rbfox2, Npm1, Snrnp70, Fmr1, Khdrbs1, Smu1, Hspa8, Zfp36l1, Sap30bp, Srsf2, Larp7, Cstf1, Rest, Mbnl3, Obi1, Ptbp3, Rbm15b, Dazap1, Ccnl1, Cdc73, Pcbp4

GO term: regulation of mRNA processing
Any process that modulates the frequency, rate or extent of mRNA processing, those processes involved in the conversion of a primary mRNA transcript into a mature mRNA prior to its translation into polypeptide.
Identifier: GO:0050684
Parent terms: is a regulation of mRNA metabolic process
Regulates: regulates mRNA processing
Child terms with annotated genes: regulation of mRNA 3'-end processing (14); regulation of mRNA splicing, via spliceosome (119); positive regulation of mRNA processing (29); negative regulation of mRNA processing (26)
